Organism: Gallus gallus
Source: Gene Ontology annotations
Aspect: cellular component
Evidence codes: IEA electronic annotation

Genes annotated directly (1):
- COL19A1: part of, IEA

GO term: collagen type XIX trimer
A collagen homotrimer made of three alpha1(XIX) collagen chains, each presenting interrupted triple helical collagen domains. Localizes to basement membrane ECMs, not known to associate with any fibrillar collagens that are predominantly found in the interstitial extracellular matrix.
Identifier: GO:1990318
Parent terms: is a collagen trimer; is a extracellular protein-containing complex; part of collagenous component of basement membrane
